Gene set: hgrs-1
Organism: Caenorhabditis elegans
Source: WormEnrichr library PPI Hubs BioGRID 2018
Set type: interaction partners of the named gene

Genes (17):
- apa-2 (AP-2 complex subunit alpha)
- apb-1 (AP complex subunit beta)
- chc-1 (putative clathrin heavy chain 1)
- clic-1 (Clathrin light chain)
- csn-4 (COP9 signalosome complex subunit 4)
- dpy-23 (AP-2 complex subunit mu)
- ehs-1 (Eps15 (endocytosis protein) Homologous Sequence)
- hgrs-1 (Hepatocyte growth factor-regulated tyrosine kinase substrate)
- imb-2 (Importin N-terminal domain-containing protein)
- itsn-1 (Intersectin-1;SH3 domain-containing protein)
- npp-4 (Nucleoporin p58/p45)
- sec-24.1 (Protein transport protein Sec24C)
- stam-1 (Signal transducing adapter molecule 1)
- tsg-101 (Tumor susceptibility gene 101 protein)
- ubq-1 (Ubiquitin-related)
- vab-3 (Paired box protein 6 homolog)
- vbh-1 (RNA helicase)
